high susceptibility to induced DNA damage
Caenorhabditis elegans, WormBase phenotype annotations

Nematodes exposed to DNA damaging agents or conditions exhibit greater susceptibility to DNA damage than other animals.

Identifier: WBPhenotype:0002436
Parent terms: is a DNA damage response variant

Genes whose perturbation gives this phenotype (3):
- haps-1 (Essential protein Yae1 N-terminal domain-containing protein): (allele) WBPaper00064919
- jmjd-1.1 (JmjC domain-containing protein): (allele) WBPaper00046626; (RNAi) WBPaper00046626
- sws-1 (SWIM-type domain-containing protein): (allele) WBPaper00049287
